# choroid disease

Organism: Caenorhabditis elegans
Source: Alliance of Genome Resources disease annotations
Evidence codes: IEA electronic annotation

An uveal disease that is located in the choroid.

Associated genes (17):
- hif-1 (Hypoxia-inducible factor 1;PAS domain-containing protein): marker via orthology, IEA based on Hif1a (Rno)
- K03B8.6 (uncharacterized protein): marker via orthology, IEA based on MMP9 (Hsa) | implicated via orthology, IEA based on Mmp9 (Rno)
- let-756 (Protein let-756): marker via orthology, IEA based on Fgf2 (Rno)
- pat-2 (Integrin alpha pat-2): implicated via orthology, IEA based on Itgav (Rno)
- ptc-1 (Protein patched homolog 1;SSD domain-containing protein): marker via orthology, IEA based on Ptch1 (Rno)
- ptc-3 (Protein patched homolog 3): marker via orthology, IEA based on Ptch1 (Rno)
- sco-1 (Thioredoxin domain-containing protein): marker via orthology, IEA based on Tymp (Rno)
- srp-2 (Serpin domain-containing protein): implicated via orthology, IEA based on SERPINE1 (Hsa), Serpine1 (Rno)
- srp-8 (Serpin domain-containing protein): implicated via orthology, IEA based on SERPINE1 (Hsa)
- tra-1 (Sex-determining transformer protein 1): marker via orthology, IEA based on Gli1 (Rno)
- ver-1 (Protein ver-1): implicated via orthology, IEA based on FLT1 (Hsa), Flt1 (Rno), KDR (Hsa), Kdr (Rno)
- ver-3 (Tyrosine-protein kinase receptor ver-3): implicated via orthology, IEA based on FLT1 (Hsa), Flt1 (Rno), KDR (Hsa), Kdr (Rno)
- ver-4 (Tyrosine-protein kinase receptor ver-4): implicated via orthology, IEA based on FLT1 (Hsa), Flt1 (Rno), KDR (Hsa), Kdr (Rno)
- zmp-2 (Matrix metalloproteinase-B): implicated via orthology, IEA based on Mmp9 (Rno)
- zmp-3 (Matrix metalloproteinase-C): implicated via orthology, IEA based on Mmp9 (Rno)
- zmp-5 (Peptidase metallopeptidase domain-containing protein): implicated via orthology, IEA based on Mmp2 (Rno) | marker via orthology, IEA based on MMP13 (Hsa), MMP2 (Hsa)
- zmp-6 (Peptidase metallopeptidase domain-containing protein): marker via orthology, IEA based on MMP13 (Hsa)

Further genes annotated to more specific terms (11):
- best-24 (Bestrophin homolog 24)
- gcy-1 (Receptor-type guanylate cyclase gcy-1)
- gcy-14 (Receptor-type guanylate cyclase gcy-14)
- gcy-2 (pseudo)
- gcy-20 (Receptor-type guanylate cyclase gcy-20)
- gcy-22 (Receptor-type guanylate cyclase gcy-22)
- gcy-27 (Receptor-type guanylate cyclase gcy-27)
- gcy-3 (Guanylate cyclase;Receptor-type guanylate cyclase gcy-3)
- oatr-1 (putative ornithine aminotransferase, mitochondrial)
- odr-1 (guanylate cyclase)
- rep-1 (Rab proteins geranylgeranyltransferase component A 1)

Identifier: DOID:1417
Synonyms: choroidal disease; choroid diseases
Parent terms: is a uveal disease
Child terms with annotated genes: autosomal dominant vitreoretinochoroidopathy (1); gyrate atrophy (1); choroidal sclerosis (8); Choroideremia (1)
